microRNA set: AS3MT
Species: Homo sapiens
Database: miEAA, miRTarBase mature

microRNAs (80):
- hsa-miR-1224-3p
- hsa-miR-1245a
- hsa-miR-1267
- hsa-miR-129-5p
- hsa-miR-130b-5p
- hsa-miR-1343-3p
- hsa-miR-138-1-3p
- hsa-miR-150-5p
- hsa-miR-1827
- hsa-miR-18a-5p
- hsa-miR-18b-5p
- hsa-miR-192-5p
- hsa-miR-1976
- hsa-miR-204-5p
- hsa-miR-211-5p
- hsa-miR-215-5p
- hsa-miR-216a-5p
- hsa-miR-216b-5p
- hsa-miR-23a-5p
- hsa-miR-23b-5p
- hsa-miR-3135b
- hsa-miR-3140-3p
- hsa-miR-3194-3p
- hsa-miR-34b-3p
- hsa-miR-3614-5p
- hsa-miR-3652
- hsa-miR-367-5p
- hsa-miR-3672
- hsa-miR-4279
- hsa-miR-4423-5p
- hsa-miR-4430
- hsa-miR-4524a-3p
- hsa-miR-4649-3p
- hsa-miR-4722-3p
- hsa-miR-4722-5p
- hsa-miR-4735-3p
- hsa-miR-4740-3p
- hsa-miR-4753-3p
- hsa-miR-4755-5p
- hsa-miR-4761-5p
- hsa-miR-485-5p
- hsa-miR-498-5p
- hsa-miR-5006-3p
- hsa-miR-5571-5p
- hsa-miR-5690
- hsa-miR-5691
- hsa-miR-5693
- hsa-miR-623
- hsa-miR-640
- hsa-miR-6500-3p
- hsa-miR-6501-5p
- hsa-miR-6513-3p
- hsa-miR-665
- hsa-miR-6727-3p
- hsa-miR-6734-3p
- hsa-miR-6742-3p
- hsa-miR-6746-5p
- hsa-miR-6747-3p
- hsa-miR-6771-5p
- hsa-miR-6778-3p
- hsa-miR-6783-3p
- hsa-miR-6787-3p
- hsa-miR-6790-3p
- hsa-miR-6805-3p
- hsa-miR-6808-5p
- hsa-miR-6814-5p
- hsa-miR-6817-3p
- hsa-miR-6821-3p
- hsa-miR-6852-5p
- hsa-miR-6864-3p
- hsa-miR-6873-3p
- hsa-miR-6884-5p
- hsa-miR-6885-3p
- hsa-miR-6893-5p
- hsa-miR-7160-5p
- hsa-miR-744-3p
- hsa-miR-8055
- hsa-miR-8079
- hsa-miR-939-3p
- hsa-miR-940
